# autophagosome assembly

Organism: Canis lupus familiaris
Source: Gene Ontology annotations
Aspect: biological process
Evidence codes: IBA biological aspect of ancestor; IEA electronic annotation; ISS sequence or structural similarity

The formation of a double membrane-bounded structure, the autophagosome, that occurs when a specialized membrane sac, called the isolation membrane, starts to enclose a portion of the cytoplasm.

Genes annotated directly (5):
- AP4M1 (adaptor related protein complex 4 subunit mu 1): involved in, IEA; ISS
- ATG12 (autophagy related 12): involved in, IEA; IBA
- ATP2A2 (ATPase sarcoplasmic/endoplasmic reticulum Ca2+ transporting 2): involved in, ISS; IBA
- RAB1A (RAB1A, member RAS oncogene family): involved in, IEA; ISS; IBA
- RB1CC1 (RB1 inducible coiled-coil 1): involved in, IEA; IBA

Genes annotated directly: involved in, IBA; IEA (28):
A0A8I3N0G2, AMBRA1, ATG101, ATG14, ATG2A, ATG2B, ATG3, ATG4A, ATG4B, ATG4D, ATG5, BECN2, EMC6, IFGGB2, IFGGC1, LOC100684769, LOC481472, PIK3C3, RAB33B, RUFY4, STX12, TMEM41B, TP53INP1, TP53INP2, ULK1,
ULK2, ULK3, VMP1

Genes annotated directly: involved in, IEA (16):
- ATG10 (autophagy related 10)
- ATG13 (autophagy related 13)
- ATG16L1 (autophagy related 16 like 1)
- ATG16L2 (autophagy related 16 like 2)
- ATG4C (autophagy related 4C cysteine peptidase)
- ATG7 (autophagy related 7)
- BECN1 (beclin 1)
- ELAPOR1 (endosome-lysosome associated apoptosis and autophagy regulator 1)
- LOC119865231 (UBX domain-containing protein 2A)
- NSFL1C (NSFL1 cofactor)
- TRIM32 (tripartite motif containing 32)
- UBQLN1 (ubiquilin 1)
- UBXN2B (UBX domain protein 2B)
- WDR45B (WD repeat domain 45B)
- WIPI1 (WD repeat domain, phosphoinositide interacting 1)
- WIPI2 (WD repeat domain, phosphoinositide interacting 2)

Genes annotated directly: involved in, IBA (9):
RAB23 TCIRG1 MAP1LC3C A0A8I3NK50 A0A8I3NKE3 GABARAP RAB33A RAB19 A0A8I3N7J8

Further genes annotated to more specific terms (10):
PACS2 SMURF1 RETREG3 STBD1 LRBA IRGQ ATG9A BNIP3 RETREG2 ATG9B

Identifier: GO:0000045
Synonyms: autophagic vacuole assembly; autophagosome biosynthesis; autophagosome formation
Parent terms: is a organelle assembly; is a autophagosome organization
Child terms with annotated genes: protein localization to phagophore assembly site (11); engulfment of target by autophagosome (1); substrate localization to autophagosome (6)
